# histone H3K4 trimethyltransferase activity

Organism: Bos taurus
Source: Gene Ontology annotations
Aspect: molecular function
Evidence codes: IEA electronic annotation

Catalysis of the reaction: L-lysyl4-[histone H3] + 3 S-adenosyl-L-methionine = 2 H+ + N6,N6-trimethyl-L-lysyl4-[histone H3] + 3 S-adenosyl-L-homocysteine. This reaction is the successive addition of three methyl groups to the unmethylated lysine residue at position 4 of histone H3, producing histone H3K4me3.

Genes annotated directly: enables, IEA (7):
SMYD2, G3X834, PRDM9, SMYD3, KMT2A, SMYD1, A0AAA9SSU7

Identifier: GO:0140999
Synonyms: histone H3K4 trimethylase activity; histone lysine N-trimethyltransferase activity (H3-K4 specific)
Parent terms: is a histone H3K4 methyltransferase activity
